Organism: Mus musculus
Source: Mouse Genome Informatics, Mammalian Phenotype annotations of single-gene genotypes

Genes whose perturbation gives this phenotype (25):
- Atad5 (ATPase family, AAA domain containing 5): Atad5<Gt(RRF055)Byg>/Atad5<+> PMID:21901109
- Bub1b (BUB1B, mitotic checkpoint serine/threonine kinase): Bub1b<tm1.1Hsl>/Bub1b<+> PMID:23878276
- Cdkn1a (cyclin dependent kinase inhibitor 1A): Cdkn1a<tm1Tyj>/Cdkn1a<tm1Tyj> PMID:11507077
- Cdkn2a (cyclin dependent kinase inhibitor 2A): Cdkn2a<tm1Rdp>/Cdkn2a<tm1Rdp> PMID:8620534; Cdkn2a<tm1(GFP)Cjs>/Cdkn2a<tm1(GFP)Cjs> PMID:14665695
- Cdkn2c (cyclin dependent kinase inhibitor 2C): Cdkn2c<tm1Bbd>/Cdkn2c<tm1Bbd> PMID:10880462
- Fdxr (ferredoxin reductase): Fdxr<tm1Xch>/Fdxr<+> PMID:28747430
- Flt3 (FMS-like tyrosine kinase 3): Flt3<tm2.1Dosm>/Flt3<+> PMID:24255108
- Foxo3 (forkhead box O3): Foxo3<tm1.1Rdp>/Foxo3<tm1.1Rdp> PMID:17254969
- Htatip2 (HIV-1 Tat interactive protein 2): Htatip2<tm1Hx>/Htatip2<+> PMID:14695192
- Kras (Kras proto-oncogene, GTPase): Kras<tm2Tyj>/Kras<+> PMID:17486075
- Mad1l1 (MAD1 mitotic arrest deficient 1-like 1): Mad1l1<tm1.1Ktj>/Mad1l1<+> PMID:17210695
- Met (met proto-oncogene, receptor tyrosine kinase): Met<tm2Gvw>/Met<+> PMID:15557554; Met<tm3Gvw>/Met<tm3Gvw> PMID:15557554; Met<tm4Gvw>/Met<+> PMID:19567831
- Msh2 (mutS homolog 2): Msh2<tm1Htr>/Msh2<+> PMID:9443401
- Pinx1 (PIN2/TERF1 interacting, telomerase inhibitor 1): Pinx1<tm1.1Kplu>/Pinx1<+> PMID:21436583
- Prdm2 (PR domain containing 2, with ZNF domain): Prdm2<tm1Shg>/Prdm2<tm1Shg> PMID:11544182; Prdm2<tm1Shg>/Prdm2<+> PMID:11544182
- Prdx1 (peroxiredoxin 1): Prdx1<tm1Rave>/Prdx1<tm1Rave> PMID:12891360; Prdx1<tm1Rave>/Prdx1<+> PMID:12891360
- Prkar1a (protein kinase, cAMP dependent regulatory, type I, alpha): Prkar1a<tm1Gsm>/Prkar1a<+> PMID:15371594
- Ptch1 (patched 1): Ptch1<tm1Mps>/Ptch1<+> PMID:19147535
- Rbm38 (RNA binding motif protein 38): Rbm38<tm1.1Xch>/Rbm38<tm1.1Xch> PMID:25512531
- Tnk1 (tyrosine kinase, non-receptor, 1): Tnk1<tm1Sksuf>/Tnk1<tm1Sksuf> PMID:18974114
- Trp53 (transformation related protein 53): Trp53<tm1Brd>/Trp53<tm1Brd> PMID:1552940; Trp53<tm1Tyj>/Trp53<tm1Tyj> PMID:11696456; Trp53<tm1Tyj>/Trp53<+> PMID:11696456; 6 more
- Trp53bp2 (transformation related protein 53 binding protein 2): Trp53bp2<tm1Xlu>/Trp53bp2<+> PMID:16702401
- Trp73 (transformation related protein 73): Trp73<tm1Mak>/Trp73<+> PMID:18805989; Trp73<tm1Fmc>/Trp73<+> PMID:15837625
- Tsc1 (TSC complex subunit 1): Tsc1<tm1.1Djk>/Tsc1<+> PMID:11875047
- Tusc2 (tumor suppressor 2, mitochondrial calcium regulator): Tusc2<tm1Avi>/Tusc2<tm1Avi> PMID:17318811; Tusc2<tm1Avi>/Tusc2<+> PMID:17318811

Further genes annotated to more specific terms (1):
Tsc2

Phenotype: increased hemangiosarcoma incidence
higher than normal incidence of a malignant tumor characterized by rapidly proliferating, extensively infiltrating, anaplastic cells derived from blood vessels and appear as irregular blood-filled or lumpy sacs that are typically filled with blood; rupture of the tumor can cause rapid death from bleeding
Identifier: MP:0003667
Synonyms: angiosarcoma; increased haemangiosarcoma incidence
Parent terms: is a increased sarcoma incidence
Child terms with annotated genes: increased extremity angiosarcoma incidence (1)
